Organism: Mus musculus
Source: Gene Ontology annotations
Aspect: biological process
Evidence codes: IBA biological aspect of ancestor; IEA electronic annotation; IMP mutant phenotype

Genes annotated directly (5):
- Dcc (DCC netrin 1 receptor): acts upstream of or within, IMP (occurs in telencephalon) PMID:18479186; IMP (occurs in dorsal thalamus) PMID:18479186
- Ntn1 (netrin 1): acts upstream of or within, IMP (occurs in telencephalon) PMID:18479186; IMP (occurs in dorsal thalamus) PMID:18479186
- Unc5a (unc-5 netrin receptor A): acts upstream of or within, IMP (occurs in telencephalon) PMID:18479186; IMP (occurs in dorsal thalamus) PMID:18479186 | involved in, IBA; IEA
- Unc5b (unc-5 netrin receptor B): acts upstream of or within, IMP (occurs in telencephalon) PMID:18479186; IMP (occurs in dorsal thalamus) PMID:18479186 | involved in, IBA; IEA
- Unc5c (unc-5 netrin receptor C): acts upstream of or within, IMP (occurs in telencephalon) PMID:18479186; IMP (occurs in dorsal thalamus) PMID:18479186 | involved in, IEA

Further genes annotated to more specific terms (1):
- Lhx9 (LIM homeobox protein 9)

GO term: anterior/posterior axon guidance
The process in which the migration of an axon growth cone is directed to a specific target site along the anterior-posterior body axis in response to a combination of attractive and repulsive cues. The anterior-posterior axis is defined by a line that runs from the head or mouth of an organism to the tail or opposite end of the organism.
Identifier: GO:0033564
Synonyms: anterior-posterior axon guidance; anterior/posterior axon pathfinding
Parent terms: is a axon guidance
Child terms with annotated genes: dorsal spinal cord interneuron anterior axon guidance (1)
